CUL3
Homo sapiens, miEAA, NPInter precursor

microRNAs (4):
hsa-mir-24-1, hsa-mir-30c-1, hsa-mir-448, hsa-mir-99a
